ICARITIN
Homo sapiens, Probes & Drugs

Targets (4):
- ESR1 (estrogen receptor 1): modulator
- PKMYT1 (protein kinase, membrane associated tyrosine/threonine 1): biochemical pActivity 4.29
- PDE5A (phosphodiesterase 5A): cellular pActivity 5.66
- KDM1A (lysine demethylase 1A): biochemical pActivity 4.19
